Organism: Homo sapiens
Source: miEAA, miRTarBase mature

microRNAs (9):
- hsa-miR-1305
- hsa-miR-330-3p
- hsa-miR-335-3p
- hsa-miR-335-5p
- hsa-miR-4504
- hsa-miR-542-3p
- hsa-miR-607
- hsa-miR-6808-3p
- hsa-miR-758-3p

microRNA set: IRX2
